Set: mitochondrial membrane
Species: Homo sapiens
Database: Harmonizome dataset LOCATE Curated Protein Localization Annotations
Description: Either of the lipid bilayers that surround the mitochondrion and form the mitochondrial envelope. (Gene Ontology, GO_0031966)
Link: http://locate.imb.uq.edu.au/searchpages/HumanGO:0031966.shtml
Set type: cellular component
Association: protein-cellular component associations from low-throughput or high-throughput protein localization assays
Measurement: association by data aggregation

Genes (70):
- ABCB8 (ATP binding cassette subfamily B member 8)
- MTX1 (metaxin 1)
- SLC25A46 (solute carrier family 25 member 46)
- UCP3 (uncoupling protein 3)
- SLC25A30 (solute carrier family 25 member 30)
- NDUFB7 (NADH:ubiquinone oxidoreductase subunit B7)
- ABCB7 (ATP binding cassette subfamily B member 7)
- MTX2 (metaxin 2)
- NDUFA11 (NADH:ubiquinone oxidoreductase subunit A11)
- GCAT (glycine C-acetyltransferase)
- ALDH18A1 (aldehyde dehydrogenase 18 family member A1)
- SLC25A53 (solute carrier family 25 member 53)
- CYB5R3 (cytochrome b5 reductase 3)
- COX4I1 (cytochrome c oxidase subunit 4I1)
- ACSL4 (acyl-CoA synthetase long chain family member 4)
- MGST1 (microsomal glutathione S-transferase 1)
- NDUFB5 (NADH:ubiquinone oxidoreductase subunit B5)
- CPT1C (carnitine palmitoyltransferase 1C)
- AKAP1 (A-kinase anchoring protein 1)
- SLC25A47 (solute carrier family 25 member 47)
- ACADVL (acyl-CoA dehydrogenase very long chain)
- TOMM22 (translocase of outer mitochondrial membrane 22)
- TSPO (translocator protein)
- SLC25A2 (solute carrier family 25 member 2)
- TIMM17A (translocase of inner mitochondrial membrane 17A)
- MAOB (monoamine oxidase B)
- SLC25A35 (solute carrier family 25 member 35)
- LETM1 (leucine zipper and EF-hand containing transmembrane protein 1)
- HK2 (hexokinase 2)
- ACSL1 (acyl-CoA synthetase long chain family member 1)
- MFN1 (mitofusin 1)
- TOMM34 (translocase of outer mitochondrial membrane 34)
- SLC25A16 (solute carrier family 25 member 16)
- COX7A2 (cytochrome c oxidase subunit 7A2)
- TIMM13 (translocase of inner mitochondrial membrane 13)
- COX6C (cytochrome c oxidase subunit 6C)
- SLC25A3 (solute carrier family 25 member 3)
- CRAT (carnitine O-acetyltransferase)
- SQOR (sulfide quinone oxidoreductase)
- ATP1A1 (ATPase Na+/K+ transporting subunit alpha 1)
- ACSL6 (acyl-CoA synthetase long chain family member 6)
- SLC25A38P1 (SLC25A38 pseudogene 1)
- SLC25A21 (solute carrier family 25 member 21)
- SDHC (succinate dehydrogenase complex subunit C)
- OPA1 (OPA1 mitochondrial dynamin like GTPase)
- ABCB6 (ATP binding cassette subfamily B member 6 (LAN blood group))
- BAD (BCL2 associated agonist of cell death)
- FECH (ferrochelatase)
- NDUFA5 (NADH:ubiquinone oxidoreductase subunit A5)
- PHB1 (prohibitin 1)
- DHODH (dihydroorotate dehydrogenase (quinone))
- COX6A2 (cytochrome c oxidase subunit 6A2)
- BCL2 (BCL2 apoptosis regulator)
- SLC25A4 (solute carrier family 25 member 4)
- AFG2A (AAA ATPase AFG2A)
- SLC25A29 (solute carrier family 25 member 29)
- SLC25A20 (solute carrier family 25 member 20)
- NDUFA6 (NADH:ubiquinone oxidoreductase subunit A6)
- ACSL3 (acyl-CoA synthetase long chain family member 3)
- ACAA2 (acetyl-CoA acyltransferase 2)
- ABCB10 (ATP binding cassette subfamily B member 10)
- PDE3A (phosphodiesterase 3A)
- BCL2L1 (BCL2 like 1)
- NDUFV3 (NADH:ubiquinone oxidoreductase subunit V3)
- UQCRFS1 (ubiquinol-cytochrome c reductase, Rieske iron-sulfur polypeptide 1)
- NDUFB1 (NADH:ubiquinone oxidoreductase subunit B1)
- ACSL5 (acyl-CoA synthetase long chain family member 5)
- ECI1 (enoyl-CoA delta isomerase 1)
- CPT1B (carnitine palmitoyltransferase 1B)
- TOMM70 (translocase of outer mitochondrial membrane 70)
